Organism: Dictyostelium discoideum
Source: Gene Ontology annotations
Aspect: biological process
Evidence codes: IBA biological aspect of ancestor; IEA electronic annotation

Genes annotated directly (1):
- DDB_G0284777 (DUF1183 family protein): involved in, IEA; IBA

GO term: regulation of store-operated calcium entry
Any process that modulates the frequency, rate or extent of store-operated calcium entry.
Identifier: GO:2001256
Synonyms: regulation of capacitative calcium entry; regulation of SOCE; regulation of store-operated calcium import
Parent terms: is a regulation of calcium ion transport
Regulates: regulates store-operated calcium entry
